exocytosis
Canis lupus familiaris, Gene Ontology annotations

A process of secretion by a cell that results in the release of intracellular molecules (e.g. hormones, matrix proteins) contained within a membrane-bounded vesicle. Exocytosis can occur either by full fusion, when the vesicle collapses into the plasma membrane, or by a kiss-and-run mechanism that involves the formation of a transient contact, a pore, between a granule (for example of chromaffin cells) and the plasma membrane. The latter process most of the time leads to only partial secretion of the granule content. Exocytosis begins with steps that prepare vesicles for fusion with the membrane (tethering and docking) and ends when molecules are secreted from the cell.

Identifier: GO:0006887
Synonyms: vesicle exocytosis
Parent terms: is a vesicle-mediated transport; is a secretion by cell
Child terms with annotated genes: constitutive secretory pathway (2); regulated exocytosis (85); exocytic insertion of neurotransmitter receptor to postsynaptic membrane (3); exocytic process (25); autophagosome-dependent secretion (1); exosomal secretion (3)
Aspect: biological process
Evidence codes: IBA biological aspect of ancestor; IEA electronic annotation; ISS sequence or structural similarity

Genes annotated directly (1):
- CCL3 (chemokine (C-C motif) ligand 3): involved in, ISS

Genes annotated directly: involved in, IEA (30):
A0A8I3NAH0, A0A8I3RTL1, CCL8, CCR1, DOC2A, DOC2B, EXOC6B, EXOC8, LIN7A, LIN7C, MIA3, PRSS12, RAB3A, RAB3IL1, RAB3IP, RIMS1, RIMS2, RIMS3, RIMS4, RPH3A, RPH3AL, SNAP25, SNAP47, STX3, STXBP5L,
STXBP6, SYCN, SYTL5, VAMP7, WIPF3

Genes annotated directly: involved in, IBA (13):
- LOC100686869 (ras-related protein Rab-13-like)
- LOC102152274 (secretory carrier-associated membrane protein 3-like)
- RAB10 (RAB10, member RAS oncogene family)
- RAB11A (RAB11A, member RAS oncogene family)
- RAB12 (RAB12, member RAS oncogene family)
- RAB13 (RAB13, member RAS oncogene family)
- RAB15 (RAB15, member RAS oncogene family)
- RAB25 (RAB25, member RAS oncogene family)
- RAB40B (RAB40B, member RAS oncogene family)
- SCAMP1 (secretory carrier membrane protein 1)
- SCAMP2 (secretory carrier membrane protein 2)
- SCAMP3 (secretory carrier membrane protein 3)
- SCAMP5 (secretory carrier membrane protein 5)

Genes annotated directly: involved in, IBA; IEA (23):
- A0A8I3NK35
- A0A8I3PV60
- CADPS (calcium dependent secretion activator)
- CADPS2 (calcium dependent secretion activator 2)
- EXOC5 (exocyst complex component 5)
- EXOC6 (exocyst complex component 6)
- RAB27A (RAB27A, member RAS oncogene family)
- SNAP23 (synaptosome associated protein 23)
- SNAP29 (synaptosome associated protein 29)
- STX11 (syntaxin 11)
- STX17 (syntaxin 17)
- STX19 (syntaxin 19)
- STX1A (syntaxin 1A)
- STX1B (syntaxin 1B)
- STX2 (syntaxin 2)
- STX4 (syntaxin 4)
- STXBP5 (syntaxin binding protein 5)
- SYTL1 (synaptotagmin like 1)
- SYTL2 (synaptotagmin like 2)
- SYTL3 (synaptotagmin like 3)
- SYTL4 (synaptotagmin like 4)
- WASHC1 (WASH complex subunit 1)
- WASHC3 (WASH complex subunit 3)

Genes annotated directly: involved in, IEA; IBA (9):
- EXOC3L2 (exocyst complex component 3 like 2)
- EXOC3 (exocyst complex component 3)
- EXOC3L1 (exocyst complex component 3 like 1)
- TNFAIP2 (TNF alpha induced protein 2)
- EXOC2 (exocyst complex component 2)
- EXOC1 (exocyst complex component 1)
- EXOC3L4 (exocyst complex component 3 like 4)
- EXOC7 (exocyst complex component 7)
- EXOC4 (exocyst complex component 4)

Further genes annotated to more specific terms (69):
EQTN, LOC489080, SYT2, SCN11A, SYT13, CPLX1, SYT10, SYT12, NAPA, SYT6, TRAPPC11, PPFIA3, APOLD1, RAB11FIP2, MYH9, SV2A, OTOF, GNAI1, SYNGR1, CPLX4, SYT3, TMEM167A, A0A8I3N425, RAB11FIP1, RAB31,
SYNGR2, SYN2, NR4A3, GNAQ, TMED10, COPS5, CRHBP, SYT7, SYT11, FCER1G, UNC13A, KIT, CORO1A, STXBP3, PLEK, SYT8, SDF4, UNC13B, GRP, CPLX2, SYNGR4, SYT4, TSPAN18, ZP4, UNC13C,
SNAPIN, NKD2, SNCA, RAB26, CLEC19A, TMEM79, STEAP2, SYK, RAB44, CPLX3, ARL8B, GPR15LG, SLC18A2, ANXA3, SYT5, SYT1, RAB11FIP5, STXBP2, SYNGR3
